GO term: GID complex
Species: Aspergillus nidulans FGSC A4
Database: Gene Ontology annotations
Description: A protein complex with ubiquitin ligase activity that, in Saccharomyces cerevisiae, is involved in proteasomal degradation of fructose-1,6-bisphosphatase (FBPase) and phosphoenolpyruvate carboxykinase during the transition from gluconeogenic to glycolytic growth conditions. It appears to play a broader role in cellular homeostasis and development in other species.
Identifier: GO:0034657
Synonyms: C-terminal to LisH complex; CTLH complex
Parent terms: is a ubiquitin ligase complex
Aspect: cellular component
Evidence codes: IBA biological aspect of ancestor

Genes annotated directly: part of, IBA (6):
ANIA_00436, ANIA_04074, ANIA_05157, ANIA_08017, ANIA_11164, fyv10
